Organism: Bos taurus
Source: Gene Ontology annotations
Aspect: molecular function
Evidence codes: IBA biological aspect of ancestor

Genes annotated directly (1):
- CAST (calpastatin): enables, IBA

GO term: calcium-dependent cysteine-type endopeptidase inhibitor activity
Binds to and stops, prevents or reduces the activity of a calcium-dependent cysteine-type endopeptidase, any enzyme that hydrolyzes peptide bonds in polypeptides by a mechanism in which the sulfhydryl group of a cysteine residue at the active center acts as a nucleophile in a calcium-dependent manner.
Identifier: GO:0010859
Parent terms: is a cysteine-type endopeptidase inhibitor activity
